Organism: Danio rerio
Source: Alliance of Genome Resources disease annotations
Evidence codes: IEA electronic annotation

Associated genes (1):
- eif2ak4 (eukaryotic translation initiation factor 2 alpha kinase 4): implicated via orthology, IEA based on EIF2AK4 (Hsa)

Disease: pulmonary venoocclusive disease 2
A pulmonary venoocclusive disease that has material basis in homozygous or compound heterozygous mutation in the EIF2AK4 gene on chromosome 15q15 and that is characterized histologically by widespread fibrous intimal proliferation of septal veins and preseptal venules, and is frequently associated with pulmonary capillary dilatation and proliferation.
Identifier: DOID:0081269
Synonyms: EIF2AK4-RELATED CONDITION; EIF2AK4-RELATED DISORDERS; Familial Pulmonary Capillary Hemangiomatosis; Pulmonary Venoocclusive Disease 2, Autosomal Recessive; PVOD2
Parent terms: is a autosomal recessive disease; is a capillary hemangioma; is a pulmonary venoocclusive disease; is a Lung Neoplasms
